Organism: Homo sapiens
Source: ChEA3 tissue library, fibroblast
Content: genes co-expressed with the factor in samples of this tissue

Co-expressed genes (300):
ZFP36, GUCY1A1, ATF3, UBD, TGFB3, RASD1, NR4A1, OR2I1, LCP2, STUM, EGR3, REPS2, XIRP1, C11orf96, XXBAC-BPG116M5.17, FOS, SLAMF8, NOD2, ZFHX3, CSRNP1, IRF8, JUN, BMP8B, SPARCL1, DUSP1,
SOCS3, PER1, FMO1, NR4A3, HOXC12, SERPING1, MARK2P6, PNRC1, TSPAN7, TNFAIP3, LEF1, JUNB, HEY2, CCR5, MMP7, RP11-44N21.2, TDO2, ZIC5, COL6A5, CD74, TEX101, GBP5, BHLHE40, GEM, PI15,
EGR1, ENPEP, NFATC2, GGT5, BARX1, FMOD, COL10A1, DISP2, ADAMTS4, CX3CL1, CXCL9, PTGDR, DTX1, GARIN4, CXCL13, IGLV2-11, CHST15, RNF148, TNFSF10, PTPRE, LST1, OLFML2B, CH507-42P11.8, TNN, IGLV3-25,
CXCR3, TYMP, SPRR2C, MMP13, SPON1, TNFSF11, KIAA1217, EPSTI1, RP11-351O1.3, JUND, AC074338.5, CDH16, IGLV3-1, DSG4, AC103563.2, GBP2, CXXC4, XXBAC-BPG181B23.6, NFKBIZ, COL6A6, MMP11, RNF144A, PLXDC1, HLA-F, PKNOX2,
SELP, KLF9, HCK, GSC, NFKBIA, NCF4, PFKFB3, RP11-777B9.5, C4A, MYF5, TTLL5, AKAP13, C2, DBX2, TRIB1, NKD2, TSPAN11, TNRC18P1, LGALS9, SUPT4H1P1, GSG1L, KDM6B, CD1C, GZMB, AC000374.1,
HAS1, IGHV3-21, AFAP1L2, CCN4, PRDM1, NR4A2, HSPA1A, PPP1R15A, ZFP36L1, CYP7B1, CXCL2, GUCY1B1, DLL1, TBATA, HSPA6, FGD5, CPXM1, CCL19, BMP8A, GBP4, HES1, TPPP3, SH2D2A, PLEKHG1, SASH3,
NDUFB9P3, CYSLTR2, CALML3, DNAJB1, IGHV4-34, CEBPD, EDN3, CEBPB, AEBP1, PDPN, CD3D, POU3F3, C1QTNF6, IGLV1-44, RP5-1166A24.1, FZD10, MAP3K8, UNC5C, HLA-DRB4, HLA-DRA, IER2, RP5-1128N12.2, HLA-V, AC010184.1, SETP17,
PMM2P1, CST7, CDR1, ANO1, EGFL6, RUNX1, MEIS2, GLIS3, CDH23, KLF2, AVPR1A, ARRDC2, APOL1, CCR1, MAFB, IL10RA, HTRA3, IER3, KRTAP21-4P, RP11-466H18.1, ASPN, FCGR3A, CRISPLD2, FOXO1, DNAJA4,
C4B_2, CHRDL2, CIMAP1B, HCG4P7, SLED1, MRC1, BST2, IGLL5, KLF6, COX6CP17, NKD1, CCR7, LDLRAD4, GOLM1, TNFRSF6B, ZSWIM4, TAMALIN, PLEK, SNX10, ADGRE2, TOMM20P2, TRPS1, IKZF1, UBE2QL1, IGHV5-51,
SUSD6, RUNX2, GIMAP7, CD3E, FMO2, PAX7, RP3-393E18.3, PLCL1, ANGPT2, IGKV1-33, GBP1, HLA-DRB3, LHX8, VCAM1, CYTIP, KIF26B, HSPA7, CD2, HCAR2, ZEB2, IRF1, TPBGL, CST1, CASKP1, COL24A1,
PDZRN4, RORA, HLA-DRB1, FEZF2, ENTPD1, CCL18, FNDC1, RP3-358H7.1, SLC24A2, RARRES2, HLA-DQA2, SP8, TSC22D3, CCL4, SDK1, CD53, PDLIM3, PRF1, STARD13, NCOA7, ECM2, CXCL11, C4B, PIM1, TDRD10,
CTSS, PPFIBP1, HEYL, TNFRSF21, ANTXR1, CD86, NFIL3, APOL6, SFRP2, RP3-465N24.5, FOSL2, GRP, ARC, COL23A1, TIPARP, LAMB3, VGLL4, HIVEP3, AC233755.1, GJB6, SPRY1, ZC3H12A, AXIN2, RNF19B, RGS1

Transcription factor: FOSB (FosB proto-oncogene, AP-1 transcription factor subunit)
